Structure: mesendoderm
Species: Mus musculus
Database: Alliance of Genome Resources curated wild-type expression
Identifier: EMAPA:32762
Parent terms: part of embryo
Aspect: anatomical structure

Genes expressed here (34):
- Bmp7 (bone morphogenetic protein 7): (TS11, RNA in situ) PMID:12397106
- Calca (calcitonin/calcitonin-related polypeptide, alpha): (TS11, RNA in situ) PMID:22008794
- Ism1 (isthmin 1, angiogenesis inhibitor): (TS11, RNA in situ) PMID:24675886
- Zic3 (zinc finger protein of the cerebellum 3): (TS12, RNA in situ) PMID:39912332
- Nodal (nodal growth differentiation factor): (TS11, knock-in reporter) PMID:11311163
- Fzd5 (frizzled class receptor 5): (TS11, RNA in situ) PMID:17576136
- Shisa2 (shisa family member 2): (TS11, RNA in situ) PMID:17481602; (TS11, RNA in situ) PMID:16773659
- Gal (galanin and GMAP prepropeptide): (TS11, RNA in situ) PMID:18973680
- T (brachyury, T-box transcription factor T): (TS11, RNA in situ) PMID:23824574; (TS11, RNA in situ) PMID:11291865; 3 more
- Cnbp (cellular nucleic acid binding protein): (TS11, immunohistochemistry) PMID:12706888
- Cer1 (cerberus 1, DAN family BMP antagonist): (TS10, RNA in situ) PMID:9501024; (TS11, RNA in situ) PMID:9895322
- Col2a1 (collagen, type II, alpha 1): (TS10, RNA in situ) PMID:20730911; (TS11, RNA in situ) PMID:20730911
- Mixl1 (Mix paired-like homeobox): (TS11, RNA in situ) PMID:15108323; (TS11, RNA in situ) PMID:23747598
- Lbh (limb-bud and heart): (TS11, RNA in situ) PMID:11336496
- Gpc4 (glypican 4): (TS11, RNA in situ) PMID:15830372
- Hesx1 (homeobox gene expressed in ES cells): (TS10, RNA in situ) PMID:11291863; (TS11, RNA in situ) PMID:11291863
- Shh (sonic hedgehog signaling molecule): (TS11, RNA in situ) PMID:20730911; (TS11, RNA in situ) PMID:12397106; 1 more
- Dkk1 (dickkopf WNT signaling pathway inhibitor 1): (TS11, knock-in reporter) PMID:17481602; (TS11, RNA in situ) PMID:17481602; 3 more
- Chrd (chordin): (TS12, RNA in situ) PMID:12397106; (TS11, RNA in situ) PMID:11291865; 1 more
- Snai1 (snail family zinc finger 1): (TS11, RNA in situ) PMID:21920318; (TS10, RNA in situ) PMID:21920318
- Smad9 (SMAD family member 9): (TS11, immunohistochemistry) PMID:20730911
- Smad5 (SMAD family member 5): (TS11, immunohistochemistry) PMID:20730911
- Ca3 (carbonic anhydrase 3): (TS11, RNA in situ) PMID:22008794
- Amot (angiomotin): (TS10, RNA in situ) PMID:10328927
- Otx2 (orthodenticle homeobox 2): (TS11, RNA in situ) PMID:11532921; (TS11, RNA in situ) PMID:9811592; 6 more
- Smad1 (SMAD family member 1): (TS11, immunohistochemistry) PMID:20730911
- Fzd8 (frizzled class receptor 8): (TS10, RNA in situ) PMID:15261835
- Foxa2 (forkhead box A2): (TS11, immunohistochemistry) PMID:23824574; (TS11, RNA in situ) PMID:26494787; 3 more
- Tgm2 (transglutaminase 2, C polypeptide): (TS11, RNA in situ) PMID:22008794
- Noto (notochord homeobox): (TS10, RNA in situ) PMID:15533813
- Lhx1 (LIM homeobox protein 1): (TS11, RNA in situ) PMID:11532921; (TS11, RNA in situ) PMID:10864462; 6 more
- Nog (noggin): (TS12, RNA in situ) PMID:12397106
- Gsc (goosecoid homeobox): (TS11, RNA in situ) PMID:20637190; (TS11, RNA in situ) PMID:9533949
- Foxd4 (forkhead box D4): (TS11, RNA in situ) PMID:18973680
